Organism: Homo sapiens
Source: ChIP-Atlas target genes
Method: ChIP-seq peaks within 1 kb of the transcription start site, averaged over public experiments; at most 1,000 genes are listed

Genes ranked by mean peak score (1000):
MTRNR2L8, EPOP, MTRNR2L2, FOXE3, NFIX, FOXF2, CDK5R2, NKX2-4, HOXC9, FOXD2, UBE2QL1, ADRB3, FAM43B, SIX3, PAH, ASCL1, SIX2, BMI1, HOXD9, IHH, RTN4RL1, GBX1, FIGLA, NTN1, HOXC8,
HOXA13, LMO1, TFAP2B, AVPR1A, NRG2, ESRRB, NEUROG1, PLXND1, VSX2, FOXQ1, FAM237B, PLXNA4, SMIM43, NPTX1, HR, SLC35D3, FFAR4, GPR88, MGAT4D, PTGDR, CH25H, FOXC2, HOXC12, FOXL1, LHX6,
SIDT1, C11orf96, SMIM32, SLC30A2, EFCC1, CFAP92, HOXC13, AGAP2, NTRK2, GUCY1A1, FOXD4L4, C1QL2, MDGA1, ANKRD63, GPR101, C3orf80, HOXD8, GRP, SV2B, TTPA, SOWAHB, LAMA3, EGR3, TRABD2A, NRG1,
ZNF804A, PRDM13, SLFN11, CRHR1, PRKG2, MAFA, PGM5, MLNR, PLAGL1, DMRT2, EMX2, NKX2-1, C3orf70, TBX21, COL15A1, GDA, PPP2R2C, ABR, ULBP1, FREM3, SOX18, NR2F2, POU3F2, PGR, CABP7,
SOWAHA, RASGRF1, BMP6, CDKN2C, BNC1, KCNA1, SHC3, GREM1, TDRD10, SHE, EVX2, KLHL35, SLC30A4, TBC1D30, INHBB, MT1E, KCNA2, WNT6, HOPX, NFIA, HOXA3, ST6GALNAC2, GDF7, WNT3A, IGF2,
GGTA1, ZBTB16, FOXB2, ALX3, HOXA11, SRD5A2, KIAA1217, NPBWR1, CRHBP, TMEM114, GSC2, ADCY8, BAALC, CNIH3, NPR3, EBF1, RAB6C, CEBPA, TRH, ARPP21, HOXD12, SHISA8, GABBR2, TJP1, LONRF2,
DIO3, PRRT4, SOX14, CLEC14A, TWIST2, SPON1, HOXC11, RSPO1, HOXB9, CNNM1, DMTN, SVEP1, FOXF1, PDE4B, NT5C1A, COL19A1, RAB6D, PDZRN4, DOCK10, DSCAML1, UCP1, NWD2, DMRT1, DIPK1C, TCF24,
FOXL2NB, FOXL2, FGF5, GLIS1, PDE4DIP, OLIG1, EPHB3, TRPC3, ANKS1B, DLGAP2, PRPH, B4GALNT2, SLC24A4, RSPO3, ADRB1, WNT2, BHLHE23, ISL2, HOXD10, PDE1C, HNF1B, EML6, DLX4, EPAS1, ESR1,
LGR5, HOXA2, SCTR, GSX2, NRXN2, SMARCD3, RUNX3, DLX3, GRAMD1B, CCNI2, HOXA4, TBX2, HOXD13, GHSR, DSC3, BMP3, CTXND1, SLC30A3, THPO, CHRD, LOX, FOXG1, NOTO, TRIM36, SLC8A3,
NRIP3, ABCC3, ZMYND15, QRFPR, CXCL16, RBP4, HOXA9, KCTD12, ZBTB7C, LRRK1, TMEM215, RASL10A, KL, FSTL4, HOXC5, TLX1, PLCE1, NEUROD2, HTRA1, SOX21, TLX2, PAX2, IL7, WNT7A, RPRML,
PRDM12, CAMK2B, BEAN1, HOXD1, GALR1, PPP1R9B, SLC6A17, FOXC1, SORCS3, KCNQ5, CDX2, KCNJ5, CHODL, POU3F1, PRTG, CRYBA2, NTRK3, TBR1, BEGAIN, ESX1, NPHS2, SATB2, STUM, KCNK13, PCGF5,
TMEM176B, TMEM176A, MEOX2, ETV7, HOXB5, PPP1R14C, AEBP2, SOX17, CHRM3, RCSD1, CYP24A1, SLC6A7, DMBX1, PLXNC1, FOXD1, POMC, DOK6, ABTB3, TLL1, IL20RA, RGCC, GRIK1, NELL1, TMEM163, HSF4,
C2CD4A, KIF26B, MSX2, ITPKA, RELN, LHFPL3, PAX9, ACTR3C, SH3RF3, PAX8, HS6ST3, HOXB8, NTNG2, FAM162B, PROK2, SLC26A4, KCNJ4, B3GAT2, PAX6, ERICH5, KY, FOXD4L5, EGR4, LHX2, ZFPM2,
KCNK12, SIX1, KLHL1, ALX4, TBX18, EYA2, POU4F2, HOXD4, CNTFR, NDRG4, DOC2B, TBC1D12, KANK4, DCHS2, TBX4, PRDM8, IFNL4, HOXC10, C2CD4B, PXDC1, HLA-G, FEZF1, TLR2, SFTPC, SFRP5,
LGI3, NRN1, FGF3, CD44, HOXA7, HAND2, HOXC4, HOXA10, NAV2, RBFOX3, ATOH8, DMRT3, GJB6, IRF4, PRKG1, GRID1, CD302, CRTC3, COL12A1, CELF4, SIM2, EGR2, SLC60A1, DGKG, PPP1R3G,
GSG1L, PLXNA2, SLC47A1, ABHD12B, TBX1, ONECUT1, IQSEC3, FAM89A, ELMOD1, DPP6, WNT2B, RNF220, SAMD11, PGK1, SLC35F3, HTRA4, NEUROG2, LMO2, NPY, ARHGEF4, ZIC1, TBXT, CHRDL2, B4GALNT1, AMER2,
NGEF, EYA4, NPL, ALKAL1, SLC9A3, RASSF5, HBM, EPB41L3, RGS9BP, HAP1, FZD1, NKX3-1, KLHL29, ARID3C, AQP5, CATSPERZ, HOXB3, GRIK3, MAEL, SHISAL2A, PM20D2, DNER, PYGO1, NPTXR, TAC1,
PABPC1L2A, SIX6, VAX1, RBM20, KLF14, GOLGA8A, ROBO3, SLC9A2, MGARP, KCNK4, ANKRD27, SPOCK2, GCGR, ADAP2, SGPP2, VWA5B2, SCUBE2, SEMA6D, FLRT1, PAX1, GRIN2C, LEF1, INPP4B, DLK1, FOXB1,
CA10, LRRC7, OPRK1, ERFL, MMP28, MAGI2, THSD7B, GP1BB, GATA5, COLGALT2, ISM2, NGB, TRIL, FEV, OVOL1, SOX1, FLNC, EGLN1, HS3ST6, ABTB2, GJA3, BARHL2, NPNT, LONRF3, HPCAL4,
LBX1, AK5, TAL1, CACNB4, ECEL1, MAF, CDK6, TMEM233, LTBP2, GRM8, CCNA1, RYR3, PKNOX2, OXTR, HBB, TRIM7, HES5, MCOLN2, NTN4, PTGER2, ILDR2, EMX1, OTX1, MDGA2, HIC1,
GJD2, CYP26A1, ABHD15, KCNH3, NR2E1, IGFBP7, NFATC2, SLC22A3, CPVL, CHN2, EBF3, NOL4, SLC1A2, IRAK3, CSMD1, GSC, DPF3, ALDH1A2, PIGZ, CASR, GLIS3, SYT12, IER5L, BTG4, LEPR,
EDN3, SLC6A1, NCR3LG1, LPL, ADRA1D, PDE8B, DBX2, WRAP73, TOX2, ERBB4, LRRC71, WNT1, INSM1, CDH23, CDH13, FOXE1, POU4F3, KCNK17, TRIM67, HOXD11, PDE10A, SLC6A20, TGFBI, PHOX2B, RAX,
PTH2R, CDX1, ANXA2R, EPHB1, BRINP2, WNT10B, IKZF3, KCNMA1, TP73, TBX5, SYPL2, HOXA5, CIDEA, CCDC85A, SHISA6, NTSR1, DKK2, CLIP4, CNPY1, FOXO6, FNDC1, ESPN, HELT, NOL4L, MT1H,
ACADL, DYSF, ONECUT3, KCND3, PHLDB1, SLC6A3, FGF14, SCD5, ACAN, PRKCE, ABCA3, SGCZ, EML5, CYP1B1, CYGB, TMEM271, BARX1, GALNTL6, GDF6, FAM120B, C1QL1, HSPA6, TMEFF2, BMP8B, RFTN1,
GRIN2A, GDNF, ASCL4, CD38, SLFN13, ZFYVE28, ANKRD34B, TMEM178A, CHRNA3, ABO, WNT7B, MAPT, PRRX1, H4C12, EBF4, IL12RB2, TWIST1, GREB1L, GPR150, TAFA2, RGPD2, FAM181B, PTGER4, RBP7, ALDH1A3,
PDE8A, SYBU, NPY1R, PABPC1L2B, GAD2, NKX1-1, CAMK2N1, MINAR1, NPAS2, WNT10A, SIM1, ATP6V1C2, ABCC8, MEIS1, TACSTD2, PTGER3, GJB2, PRDM16, BHLHE22, COLEC12, PVALB, DGKI, RUNX2, FERD3L, POM121L2,
GFRA1, CDH22, C11orf87, SUSD5, FAM184B, C2orf72, MEGF11, SLC6A4, LRMDA, ELOVL2, SPON2, GATA2, ACSS1, NUDT4, CRMP1, GPC5, PTF1A, CA7, MCOLN3, OSMR, KCNK10, CDH6, TFAP2D, ABCB1, TBC1D9,
G0S2, FRMPD1, RASGRF2, MLPH, DRGX, RTN4RL2, PRR18, ITGA11, PHLDA2, SLCO2A1, WT1, PCDH17, TMCC3, ALOX15, ADAMTS2, REEP1, OSBP2, CDH11, CYP27B1, TRPA1, TIPE3, H4C11, TFAP2E, ZAR1, NTF3,
RTEL1, TBX15, LRRC3B, FBN2, SDK2, LRP2, HMX3, ARHGAP36, CHRM2, GNAL, KCNA5, LRRC38, IRX4, DUOX2, RAI1, IL15RA, CACNA1G, TMEM132E, NUDT4B, FIBCD1, POPDC1, CACNA1C, LZTS1, ANO1, VASH1,
CLSTN2, SOX9, RASSF10, FLI1, NOTUM, RFX6, OLIG3, MAP3K5, C1QL4, VWA2, SAMD5, NPAS4, RGS10, BATF3, EPB41L1, ST8SIA5, SMARCA2, SYNPR, RGPD1, STAC2, ITGB3, RAPGEF4, SHISA3, OXCT2, C1QL3,
HSPA12A, BICC1, ASAP2, HTR7, MT1M, CD1D, HES4, RIPPLY2, ZNF217, SERTM1, LTK, NPW, FBN1, BMP7, FLT1, KCNJ3, HLA-B, SLC34A2, TRIM2, SV2C, CR1, NKX2-8, GRIN3A, PMP22, STK32B,
NBPF1, CBFA2T3, IKZF1, NKX6-2, HRH1, GPR83, IRX5, TPPP3, KCNG3, HTR4, FGF9, RNF150, LGR6, LRRK2, IL13, ZDHHC14, SORBS3, IRF5, PDE4D, OPRD1, GALNT14, SEZ6, PALM2AKAP2, SLC18A3, OTOP3,
MAMLD1, GRM5, WNT3, SLC1A4, GABRG3, CNRIP1, NALCN, GPR12, PDGFB, MECOM, PDGFRA, NRG3, PPARG, IGFBP1, ADAMTS8, COMP, ADCY5, FGR, BMPER, NBPF15, LHX9, IL17D, SLC10A4, GABRA4, SLC6A2,
HS3ST2, KCTD1, AJAP1, GLDN, CHSY3, TCEA3, HHEX, DACH1, ESRRG, AFAP1L2, SORCS1, NOG, ABCC9, TRPC6, TMEM200B, LYSMD2, IL1RAPL2, SLC40A1, TRHDE, HOXB2, CITED1, ELFN2, CREG2, RET, NPR1,
IGFBP5, SLC25A48, EMILIN3, GAGE7, GAGE6, GAGE5, GAGE4, GAGE12I, GAGE12F, GAGE12B, SNAP91, ARHGAP20, COL4A4, COL4A3, PAG1, RGS6, PTGFR, EDNRA, SYNM, GSX1, NXPH4, DLX6, KCNS2, SOX2, COL2A1,
SHOX2, ARHGAP29, NPAS1, GBX2, UBE2Q2, PAPPA, CBLN2, MATCAP2, ENTREP2, ITGA4, SCARF2, PKIB, YAF2, MAFB, IRF8, GRM7, SKOR1, FBP1, NOS1, B3GNT4, RNF157, ONECUT2, EN2, CSGALNACT1, ACVR1C,
CCSER1, KCNIP1, BMPR1B, VENTX, SCNN1B, SMOC2, MOXD1, MAP6, KCNQ3, NTMT1, C9orf50, DDN, SYNE1, NEFL, ZNF804B, TANC2, NRXN1, PENK, NIBAN1, EIF4E3, CLVS2, EGFL6, HAND1, GPR27, DLL3,
CACNA1D, KIRREL3, NFATC1, KCNV1, MAPK4, RDH10, PDLIM2, CALCR, PLA2G7, UNC80, PAX3, HES2, CNGA3, RBM24, LYPD1, TFAP2A, TMEM178B, CAVIN1, KAZALD1, HS3ST3B1, SKOR2, FRMD3, BHMT, ADGRL3, FEZF2,
ST14, ALK, ADCY4, TRANK1, TAMALIN, HTR1E, ATP10A, OLFML2B, INAFM2, OTOP1, SPNS2, TCHP, SLC32A1, WNT5A, FADS6, WNT5B, ASTN1, KCNK3, GPR135, VSTM2B, DUOXA1, DUOX1, DRD1, SLC27A2, PKDCC,
SLC22A4, DBX1, MYRIP, FOXN4, NKX3-2, ITGA9, LMX1A, ITGA8, KLF4, DAB1, GRB10, NTNG1, CCBE1, AHRR, RIPOR1, NXPH2, CASZ1, BMAL1, PSMD6, NBL1, FAM78B, CYP26B1, PTGR3, IQSEC1, PDE1B

Factor: JARID2 (jumonji and AT-rich interaction domain containing 2)
